Relations of Homo sapiens NEDD8-MDP1 in curated interaction databases, through Pathway Commons

NEDD8-MDP1 interacts with ANAPC10 (BioGRID) [PMID 33961781]; ANKRD39 (BioGRID) [PMID 35271311]; AP1S3 (BioGRID) [PMID 33961781]; ARF1 (BioGRID) [PMID 33961781]; ARF5 (BioGRID) [PMID 33961781]; ARL5A (BioGRID) [PMID 33961781]; ARL6 (BioGRID) [PMID 33961781]; ATF6 (BioGRID) [PMID 33961781]; ATP6V0C (BioGRID) [PMID 33961781]; CAPSL (BioGRID) [PMID 33961781]; CDC6 (BioGRID) [PMID 33961781]; CHMP1B (BioGRID) [PMID 33961781]; CIB3 (BioGRID) [PMID 33961781]; CSNK2A1 (BioGRID) [PMID 35271311]; DDB1 (BioGRID) [PMID 35271311]; DDX60 (BioGRID) [PMID 33961781]; DYDC2 (BioGRID) [PMID 33961781]; FCRL2 (BioGRID) [PMID 33961781]; GADD45G (BioGRID) [PMID 33961781]; GEMIN8P4 (BioGRID) [PMID 33961781]; GOLPH3 (BioGRID) [PMID 33961781]; H2BC21 (BioGRID) [PMID 35271311]; H3-3A (BioGRID) [PMID 36089195]; H3-3B (BioGRID) [PMID 36089195]; HMGN5 (BioGRID) [PMID 35271311].
NEDD8-MDP1 interacts with IL17F (BioGRID) [PMID 33961781]; KIF9 (BioGRID) [PMID 33961781]; MDP1 (BioGRID) [PMID 33961781]; MED28 (BioGRID) [PMID 33961781]; MID1IP1 (BioGRID) [PMID 33961781]; MPLKIP (BioGRID) [PMID 33961781]; MTPAP (BioGRID) [PMID 33961781]; NDUFA9 (BioGRID) [PMID 33961781]; NUCKS1 (BioGRID) [PMID 35271311]; NUMA1 (BioGRID) [PMID 35271311]; PDCD6 (BioGRID) [PMID 35271311]; PEX11A (BioGRID) [PMID 33961781]; PTPN22 (BioGRID) [PMID 33961781]; RBX1 (BioGRID) [PMID 30349055]; RIN3 (BioGRID) [PMID 32552912]; SH2D1A (BioGRID) [PMID 33961781]; SLC25A32 (BioGRID) [PMID 26186194, 28514442, 33961781]; SLC35F5 (BioGRID) [PMID 33961781]; SMUG1 (BioGRID) [PMID 33961781]; SPATA6 (BioGRID) [PMID 28514442]; SPON1 (BioGRID) [PMID 33961781]; SSRP1 (BioGRID) [PMID 35271311]; TMEM33 (BioGRID) [PMID 33961781]; TNNC2 (BioGRID) [PMID 33961781]; UBE2M (BioGRID) [PMID 35271311].
NEDD8-MDP1 interacts with ZNF556 (BioGRID) [PMID 33961781]; ZNF713 (BioGRID) [PMID 33961781].